# hsa-miR-7111-5p

Organism: Homo sapiens
Source: DIANA-TarBase v9

Targets supported by qCLASH (1):
MT-ND4
